chd8
Homo sapiens, Harmonizome dataset GeneRIF Biological Term Annotations

chromodomain helicase DNA binding protein 8. This gene encodes a DNA helicase that functions as a transcription repressor by remodeling chromatin structure. It binds beta-catenin and negatively regulates Wnt signaling pathway, which plays a pivotal role in vertebrate early development and morphogenesis. Mice lacking this gene exhibit early embryonic death. Alternatively spliced transcript variants encoding different isoforms have been found for this gene. [provided by RefSeq, May 2010] (NCBI Entrez Gene Database, 57680)

Set type: biological term
Association: gene-biological term associations from literature-supported statements describing functions of genes
Measurement: association by literature curation

Genes (8):
- CHD7 (chromodomain helicase DNA binding protein 7)
- WDR5 (WD repeat domain 5)
- CTNNB1 (catenin beta 1)
- KATNAL2 (katanin catalytic subunit A1 like 2)
- CHD8 (chromodomain helicase DNA binding protein 8)
- ZNF143 (zinc finger protein 143)
- RBBP5 (RB binding protein 5, histone lysine methyltransferase complex subunit)
- ASH2L (ASH2 like, histone lysine methyltransferase complex subunit)
